Organism: Homo sapiens
Source: miEAA, miRPathDB GO Biological process mature

microRNAs (2):
- hsa-miR-101-3p
- hsa-miR-125a-5p

microRNA set: corpus callosum morphogenesis
